Gene list: 1-(1-methanesulfonylpiperidin-4-yl)-3-(4-trifluoromethoxyphenyl)urea
Species: Homo sapiens
Database: Harmonizome dataset CTD Gene-Chemical Interactions
Link: http://ctdbase.org/detail.go?type=chem&acc=C561619
Set type: chemical
Association: gene-chemical associations by manual literature curation
Measurement: association by literature curation

Genes (12):
- XBP1 (X-box binding protein 1)
- INSR (insulin receptor)
- EIF2AK3 (eukaryotic translation initiation factor 2 alpha kinase 3)
- ATF6 (activating transcription factor 6)
- EPHX2 (epoxide hydrolase 2)
- AKT1 (AKT serine/threonine kinase 1)
- EIF2S1 (eukaryotic translation initiation factor 2 subunit alpha)
- INS (insulin)
- CASP3 (caspase 3)
- ERN1 (endoplasmic reticulum to nucleus signaling 1)
- CYP1B1 (cytochrome P450 family 1 subfamily B member 1)
- CYP1A1 (cytochrome P450 family 1 subfamily A member 1)
